Organism: Canis lupus familiaris
Source: Gene Ontology annotations
Aspect: biological process
Evidence codes: IBA biological aspect of ancestor; IEA electronic annotation

Genes annotated directly (2):
- ALOX15B (arachidonate 15-lipoxygenase type B): involved in, IEA
- ALOXE3 (arachidonate lipoxygenase 3): involved in, IEA

Genes annotated directly: involved in, IEA; IBA (5):
ALOX12 ALOX12B ALOX15 ALOX5 LOC119871841

Further genes annotated to more specific terms (54):
A0A8I3NXQ5 ABCD1 ABCD2 ABCD3 ABCD4 ACAA1 ACAA2 ACAD11 ACADL ACADM ACADS ACADVL ACAT1 ACOX1 ACOX2 ACOX3 ACOXL ADH4 AUH BDH2 CPT1A CPT1B CPT1C CPT2 CROT
CYP4B1 CYP4V2 DECR1 ECHDC1 ECHDC2 ECHS1 ECI1 ECI2 EHHADH ETFA ETFB ETFDH GCDH HACL1 HADH HADHA HADHB HAO1 HAO2 HSD17B10 HSD17B4 LOC119869278 LOC481043 LOC609026 MTLN
PEX2 PHYH SAMD1 SLC25A17

GO term: lipid oxidation
The removal of one or more electrons from a lipid, with or without the concomitant removal of a proton or protons, by reaction with an electron-accepting substance, by addition of oxygen or by removal of hydrogen.
Identifier: GO:0034440
Parent terms: is a lipid modification
Child terms with annotated genes: fatty acid oxidation (54); lipoprotein lipid oxidation (1)
